Kinase: TLK1 (tousled like kinase 1)
Species: Homo sapiens
Database: PTMsigDB
Category: kinase substrate sites from in vitro kinase-to-phosphosite screens

Substrates and sites (147):
- STRN (striatin): S217
- DHX16 (DEAH-box helicase 16): S107
- UBA6 (ubiquitin like modifier activating enzyme 6): S16
- PJA2 (praja ring finger ubiquitin ligase 2): S196
- PLIN3 (perilipin 3): S205
- EIF2S2 (eukaryotic translation initiation factor 2 subunit beta): T33
- ACIN1 (apoptotic chromatin condensation inducer 1): S661
- RCN2 (reticulocalbin 2): T137
- CLNS1A (chloride nucleotide-sensitive channel 1A): S90
- POGZ (pogo transposable element derived with ZNF domain): S28
- NOP58 (NOP58 ribonucleoprotein): S434
- GRIPAP1 (GRIP1 associated protein 1): S635
- KDM3B (lysine demethylase 3B): S320
- SON (SON DNA and RNA binding protein): S154
- SF3B1 (splicing factor 3b subunit 1): T486
- NUP98 (nucleoporin 98 and 96 precursor): T687
- JPT2 (Jupiter microtubule associated homolog 2): T76
- CNPY2 (canopy FGF signaling regulator 2): S178
- HSP90AB1 (heat shock protein 90 alpha family class B member 1): S718
- ANP32A (acidic nuclear phosphoprotein 32 family member A): S27
- BTF3L4 (basic transcription factor 3 like 4): S95
- RIC8A (RIC8 guanine nucleotide exchange factor A): T440
- ARL6IP4 (ARF like GTPase 6 interacting protein 4): S130
- RIF1 (replication timing regulatory factor 1): S1810; T1806
- MIA3 (MIA SH3 domain ER export factor 3): S686
- LDAH (lipid droplet associated hydrolase): S101
- MCM3 (minichromosome maintenance complex component 3): S704
- ESF1 (ESF1 nucleolar pre-rRNA processing protein): S79
- HSP90AA1 (heat shock protein 90 alpha family class A member 1): S726; T725
- TUBB4B (tubulin beta 4B class IVb): T55
- TPM4 (tropomyosin 4): T241
- KPNA2 (karyopherin subunit alpha 2): T73; T61
- NUCLEOLIN (nucleolin multifunctional protein): T583
- UBAP2L (ubiquitin associated protein 2 like): S247; T856
- EPRS1 (glutamyl-prolyl-tRNA synthetase 1): T745
- TACC1 (transforming acidic coiled-coil containing protein 1): T275
- PEBP1 (phosphatidylethanolamine binding protein 1): S98; T101
- GAPDH (glyceraldehyde-3-phosphate dehydrogenase): S148; T153
- SPAG9 (sperm associated antigen 9): T404
- SUGT1 (SGT1 assembly cochaperone of MIS12 kinetochore complex): S286; S289
- P4HTM (prolyl 4-hydroxylase, transmembrane): S485
- SURF2 (surfeit 2): T184
- RPS18 (ribosomal protein S18): S96
- LSR (lipolysis stimulated lipoprotein receptor): S384
- CAPRIN1 (cell cycle associated protein 1): T306
- MDC1 (mediator of DNA damage checkpoint 1): S763
- SET (SET nuclear proto-oncogene): S140; S108
- CEP97 (centrosomal protein 97): S500; T502
- PDXDC1 (pyridoxal dependent decarboxylase domain containing 1): S630; S631; S688
- INO80B (INO80 complex subunit B): S127
- RIOK2 (RIO kinase 2): S412
- P4HB (prolyl 4-hydroxylase subunit beta): S88
- CALD1 (caldesmon 1): S123; T80
- WDHD1 (WD repeat and HMG-box DNA binding protein 1): S260
- SAFB2 (scaffold attachment factor B2): S207
- SRRM2 (serine/arginine repetitive matrix 2): S2459
- TOP1 (DNA topoisomerase I): S10
- YAP1 (Yes1 associated transcriptional regulator): S349
- TIMM44 (translocase of inner mitochondrial membrane 44): S193
- BTF3 (basic transcription factor 3): S201
- RPS28 (ribosomal protein S28): S39; S41; T38
- ARK2N (arkadia (RNF111) N-terminal like PKA signaling regulator 2N): S69
- CDV3 (CDV3 homolog): S8; T4
- CALU (calumenin): S69; T177
- EEF1D (eukaryotic translation elongation factor 1 delta): S37; S37
- LMO7 (LIM domain 7): S843
- SMARCAD1 (SNF2 related chromatin remodeling ATPase with DExD box 1): S239
- HSPB1 (heat shock protein family B (small) member 1): T180
- PODXL2 (podocalyxin like 2): T527
- ANXA2 (annexin A2): S127; T3
- SERBP1 (SERPINE1 mRNA binding protein 1): S234
- CCDC12 (coiled-coil domain containing 12): S149
- SQSTM1 (sequestosome 1): T339
- MYH9 (myosin heavy chain 9): S1915; T1313; T1151
- ABCF1 (ATP binding cassette subfamily F member 1): S595; T21
- NUFIP2 (nuclear FMR1 interacting protein 2): S608
- HNRNPDL (heterogeneous nuclear ribonucleoprotein D like): S8
- BRCA1 (BRCA1 DNA repair associated): S1224
- SHCBP1 (SHC binding and spindle associated 1): S42
- BCLAF1 (BCL2 associated transcription factor 1): T403
- SPTBN1 (spectrin beta, non-erythrocytic 1): S2115
- SNRNP70 (small nuclear ribonucleoprotein U1 subunit 70): S410
- WDR44 (WD repeat domain 44): S81
- RBM14 (RNA binding motif protein 14): S620
- MYL6 (myosin light chain 6): S135
- RPL5 (ribosomal protein L5): T177
- LRRFIP2 (LRR binding FLII interacting protein 2): S25
- PYM1 (PYM1 exon junction complex associated factor): T121
- GIT1 (GIT ArfGAP 1): T601
- RPL27 (ribosomal protein L27): S34
- MAP4 (microtubule associated protein 4): S5; S643
- HBS1L (HBS1 like translational GTPase): S67
- AKT1S1 (AKT1 substrate 1): T103
- SRFBP1 (serum response factor binding protein 1): S279
- ZRANB2 (zinc finger RANBP2-type containing 2): T317
- RRBP1 (ribosome binding protein 1): T1306
- NR3C1 (nuclear receptor subfamily 3 group C member 1): S99
- SAP30BP (SAP30 binding protein): S52
- RPS26 (ribosomal protein S26): S57
- TCOF1 (treacle ribosome biogenesis factor 1): S475
- PTGES3 (prostaglandin E synthase 3): S118
- INF2 (inverted formin 2): S1194
- ZNF207 (zinc finger protein 207): S288
- HNRNPM (heterogeneous nuclear ribonucleoprotein M): S594; S598
- VCP (valosin containing protein): S3; S13
- HAX1 (HCLS1 associated protein X-1): S144
- SP1 (Sp1 transcription factor): S7
- TLK1 (tousled like kinase 1): S158; S159; S444
- NBN (nibrin): S738
- DEK (DEK proto-oncogene): S197; S272
- CTTN (cortactin): S135
- MTDH (metadherin): S323
- CNOT12 (CCR4-NOT transcription complex subunit 12): S1331; S1054
- THRAP3 (thyroid hormone receptor associated protein 3): S234
- TRIM28 (tripartite motif containing 28): S501; T498
- MAPK1IP1L (mitogen-activated protein kinase 1 interacting protein 1 like): S6
- ARFGAP1 (ARF GTPase activating protein 1): S174
- YBX3 (Y-box binding protein 3): S201
- ARHGDIA (Rho GDP dissociation inhibitor alpha): S24
- CLTA (clathrin light chain A): S123
- MYCBP2 (MYC binding protein 2): S2955
- TNPO1 (transportin 1): T327
- MYPN (myopalladin): S196
- MATR3 (matrin 3): S206; T239
- SDF4 (stromal cell derived factor 4): T193
- SART1 (spliceosome associated factor 1, recruiter of U4/U6.U5 tri-snRNP): T430
- DCTN1 (dynactin subunit 1): S380
- RNF20 (ring finger protein 20): S138
- ESYT1 (extended synaptotagmin 1): S1086
- RIOK1 (RIO kinase 1): S21
- NOLC1 (nucleolar and coiled-body phosphoprotein 1): S638; S644
- HSPD1 (heat shock protein family D (Hsp60) member 1): S70
- DPF2 (double PHD fingers 2): S142
- RPL26 (ribosomal protein L26): S12
- ATXN2L (ataxin 2 like): S563; S273
- ANLN (anillin, actin binding protein): S48
- PARD3 (par-3 family cell polarity regulator): S840
- VIM (vimentin): S459; T449
- EIF4EBP1 (eukaryotic translation initiation factor 4E binding protein 1): S112
- AHNAK (AHNAK nucleoprotein): S1170; S1298; T146
- PKN2 (protein kinase N2): T910
- FUS (FUS DNA/RNA binding protein): S461
- NACA (nascent polypeptide associated complex subunit alpha): S132
- TTC1 (tetratricopeptide repeat domain 1): T23
- RCN1 (reticulocalbin 1): S158; T185; T71
- SLK (STE20 like kinase): T441
- JPT1 (Jupiter microtubule associated homolog 1): S45
